# ZEB2 (zinc finger E-box binding homeobox 2)

Organism: Homo sapiens
Source: ChEA3 tissue library, heart
Content: genes co-expressed with the factor in samples of this tissue

Co-expressed genes (300):
BNIP2 AAK1 LNPEP PBRM1 LPP ZNF562 C3orf70 PAG1 NFIA MYO9A ASH1L N4BP2L2 RICTOR MKLN1 SMAD4 ZNF780B SPG11 RNF180 PHC3 ZC3H12C ZNF680 FRY ZNF559 ZNF37A ABCC9
DDX60L BRD10 HERC1 ZBTB25 PCDH9 TMOD2 RASAL2 PHLDB2 NFIB NCOA2 CNKSR3 TNRC6B ZSCAN30 ZKSCAN1 ZNF585B FNIP1 HECW2 AGO3 ZFYVE16 STK3 RAPGEF2 ARHGEF12 SFMBT2 ICA1L APC
LCLAT1 INO80D SNX13 PLEKHM3 DMD TRPM7 DDX60 ZNF333 MPDZ ZNF26 ARHGAP5 ZNF91 ACOT11 ZNF283 MAP3K2 ZNF546 NR3C2 RBMS3 ZNF37BP AKAP6 HECTD1 KATNAL1 SENP7 WDFY3 NHLRC2
KLRD1 SLK ITPR1 SETDB2 MYCBP2 SMARCA2 PIK3CA KLF12 BDP1 PPP1R9A LATS1 SCAF11 CLN5 SYNE2 RNF213 ANK2 LRRC57 REV3L HTN3 TMEM212 CDKL5 CEP350 SPTBN1 C6orf163 PCM1
ZNF248 FGD4 POLK XIAP MORC3 ZDHHC15 ZBTB20 SETX STK33 TTC21B PLD1 BMPR2 OPHN1 ZNF407 ZNF41 NCKAP5 SOS2 CRYBG3 ZNF17 AKAP11 FILIP1 RASSF9 IGF1 UBN2 ASXL2
ATE1 UBR1 CCDC122 DYRK1A QTMAN CLK4 ZNF527 UBR3 AKAP9 TCEANC2 VPS8 TRMT9B GDAP2 ZFP3 STOX2 SZT2 APPL1 FBXL3 VWA8 BIRC6 PARP14 APOL4 FCHO2 DENND1B FAM135A
PCNX1 GK5 EBF2 ATRX NAPG EFCAB6 ZYG11B DNAAF9 MLH3 MINDY2 FBXW7 ZNF772 VCPIP1 KRIT1 DOP1A STAM2 ARMC2 KMT2C AHNAK ADGRB3 ZNF44 SFMBT1 ZNF615 GPR155 USF3
NR2C2 ZNF662 ARFGEF1 ZC3H11D CNOT6L KMT2E HYCC2 KAT6B EXOC6B PDE12 RAPGEF5 PEAK1 BLTP1 MGA DDX6 ARFGEF2 PLXNC1 SMG1 ADAM32 ZNF81 MTMR9 PUS7L ZNF619 ATAD2B CRPPA
ZNF160 LONP2 RALGAPA1 LDLRAD4 TCF4 HOOK3 WDR7 MTO1 PRKAA2 FAT4 ZFX RFTN2 PTPDC1 ZNF429 ASB3 NLRC3 CCDC144BP ERCC6L2 ZNF891 ZNF568 GIGYF2 VPS13D CEP85L ALPK1 KRABD2
SECISBP2L ZNF736 SLC25A16 PURA POU5F2 USP8 CHD9 EPPIN ZNF704 TMEM170B ZNF480 MPV17L DENND4C UBR2 SHISA9 ZNF776 SMG1P3 SOS1 MBD5 PPARGC1A PTPRG GLIPR1L2 LAMA2 MACF1 KIF1B
ATP8A1 JAM2 AL023806.1 ZNF426 ZBTB44 RORA DST ENPEP ANKRD36C ANKAR GUCY1A2 DPP8 RP11-536C10.3 PXMP4 RNF19A RUFY3 GVINP1 ARHGAP15 CYB5R5 PCDHB13 HELB NEGR1 CEP43 RNF14 AGTPBP1
ZNF793 GARNL3 ITGA9 SPATA6L ZNF233 ALS2 CCDC186 MAP4K3 CCDC30 EBF1 PLEKHA3 OPA1 ZNF483 GCFC2 AFG1L ATP8B4 KYNU TMEM106B STAG1 SCAF8 ATF7IP DGKH SMC5 TUT4 ITGA1
